Organism: Homo sapiens
Source: Harmonizome dataset GO Biological Process Annotations 2023
Set type: biological process
Association: gene-biological process associations from curated gene annotations
Measurement: association by literature curation

Genes (46):
CAV3, LCP1, GPAM, LPIN2, GPAT2, GK5, APOC1, GK3, PNPLA2, GPAT3, DGAT2, SIRT1, APOBR, APOA2, APOH, DGAT1, APOE, LIPC, APOA5, MOGAT1, PNPLA3, LMF1, PNPLA1, LIPE, GCK,
LIPF, PNPLA4, LPIN1, GALK2, CETP, LPIN3, SLC27A5, SEL1L, AGMO, MOGAT3, CAV1, PNPLA5, GPAT4, GPIHBP1, PNLIPRP2, MOGAT2, PLAAT3, CPS1, APOC3, LPGAT1, APOB

Set: triglyceride metabolic process
The chemical reactions and pathways involving triglyceride, any triester of glycerol. The three fatty acid residues may all be the same or differ in any permutation. Triglycerides are important components of plant oils, animal fats and animal plasma lipoproteins. (Gene Ontology, GO_0006641)
Link: http://amigo.geneontology.org/amigo/term/GO_0006641
